Kinase: ABL1 (ABL proto-oncogene 1, non-receptor tyrosine kinase)
Organism: Homo sapiens
Source: KEA3, BioGRID 2021 library
Content: binding partners from BioGRID

Interacting proteins (196):
ABI1, ABI2, ABL1, ABL2, ACTA1, ANAPC15, ANKRA2, AP2A1, AP2B1, AP2M1, AR, ARHGAP17, ATM, ATR, BAG1, BCAR1, BCL2L1, BCR, BMP2K, BRCA1, CABLES2, CASP9, CAT, CBL, CBLB,
CCND2, CDK1, CDKN1A, CDKN1B, CDON, CEP43, CKAP4, CREB1, CRK, CRKL, CTNNB1, CUL4A, CUL4B, DAPK1, DDB1, DDX5, DENND2B, DOK1, DOK2, DRG1, DVL2, EEF1G, EGFR, EIF2A, EMD,
EPHA3, EPHB2, EPS15, ERBB2, ERBB3, ERBB4, EVL, EWSR1, FBXO7, FOS, FUS, GAB3, GJA8, GPX1, GRAP2, GRB10, GRB2, GTF2F1, HCK, HIPK2, HNRNPM, HSP90AA1, HSPA4, HSPA8, HSPD1,
HSPE1, HUWE1, ILF3, INPPL1, JAK1, JUN, KIT, KRT31, LARS1, LATS2, LRRC59, LRRK1, MAPT, MAVS, MBP, MDM2, MDM4, MICAL1, MSH5, MTOR, MUC1, NAA25, NARS1, NCK1, NCOA3,
NEDD4, NEDD4L, NEDD9, NFKBIA, NTRK1, PAG1, PAK2, PAK4, PARP1, PCNA, PDE4D, PDGFRB, PFDN4, PIK3R1, PIK3R2, PLCG1, PLEKHA4, PPM1B, PRDX1, PRKCZ, PRKDC, PRKN, PSMA4, PSMA7, PSMD4,
PSTPIP1, PTGES3, PTPN6, RAD51, RAD51B, RAD9A, RAN, RAPGEF1, RASA1, RB1, REPS1, RFX1, RIN1, RPL37, RPLP1, RPS21, RPS6KB1, RTF2, RYBP, SFN, SH3BP1, SH3KBP1, SHB, SHC1, SHD,
SHE, SLC9A2, SNCA, SOCS1, SOCS3, SORBS1, SORBS2, SOS1, SPAG9, SPRR2A, SPTA1, SPTAN1, SQSTM1, SRC, SRCIN1, SRPK2, STK4, STON2, STUB1, SUB1, TERF1, TMPO, TOPBP1, TP53, TP73,
TRIM25, TUB, UBASH3B, UBC, USP7, VAV1, VIRMA, WASF1, WRNIP1, XPO1, XRCC6, YAP1, YTHDC1, YWHAB, YWHAE, YWHAG, YWHAH, YWHAQ, YWHAZ, ZAP70, ZDHHC16
